positive regulation of immunoglobulin production
Sus scrofa, Gene Ontology annotations

Any process that activates or increases the frequency, rate, or extent of immunoglobulin production.

Identifier: GO:0002639
Synonyms: up regulation of immunoglobulin production; up-regulation of immunoglobulin production; upregulation of immunoglobulin production
Parent terms: is a regulation of immunoglobulin production; is a positive regulation of production of molecular mediator of immune response
Regulates: positively regulates immunoglobulin production
Child terms with annotated genes: positive regulation of isotype switching (15); positive regulation of immunoglobulin production in mucosal tissue (1)
Aspect: biological process
Evidence codes: IBA biological aspect of ancestor; IEA electronic annotation; ISS sequence or structural similarity

Genes annotated directly (5):
- IL13 (interleukin 13): involved in, IBA
- IL21 (interleukin 21): involved in, IEA; ISS
- MZB1 (marginal zone B and B1 cell specific protein): involved in, IBA; IEA
- SASH3 (SAM and SH3 domain containing 3): involved in, IBA
- TLR9 (toll like receptor 9): involved in, ISS; IEA

Genes annotated directly: involved in, IEA (11):
XBP1, CLCF1, GALNT2, STX4, IL5, EPHB2, PTPRC, IL6, RBP4, PHB1, GPI

Further genes annotated to more specific terms (15):
- PAXIP1 (PAX interacting protein 1)
- HMCES (5-hydroxymethylcytosine binding, ES cell specific)
- TGFB1 (transforming growth factor beta 1)
- RIF1 (replication timing regulatory factor 1)
- MAD2L2 (mitotic arrest deficient 2 like 2)
- XCL1 (chemokine (C motif) ligand 1)
- SHLD1 (shieldin complex subunit 1)
- TP53BP1 (tumor protein p53 binding protein 1)
- SHLD2 (shieldin complex subunit 2)
- SHLD3 (shieldin complex subunit 3)
- TFRC (transferrin receptor)
- MSH2 (mutS homolog 2)
- PMS2 (PMS1 homolog 2, mismatch repair system component)
- KMT5C (lysine methyltransferase 5C)
- TNFSF13 (TNF superfamily member 13)
